Relations of Homo sapiens HTR3A in curated interaction databases, through Pathway Commons

HTR3A interacts with ABCA2 (IntAct/BioGRID) [PMID 28514442, 33961781]; ABCA3 (IntAct/BioGRID) [PMID 28514442, 33961781]; ABCA7 (IntAct/BioGRID) [PMID 28514442, 33961781]; ABHD14A (IntAct/BioGRID) [PMID 28514442, 33961781]; ABHD3 (IntAct/BioGRID) [PMID 28514442, 33961781]; ALG8 (IntAct/BioGRID) [PMID 28514442, 33961781]; ALG9 (IntAct/BioGRID) [PMID 28514442, 33961781]; APOL2 (IntAct/BioGRID) [PMID 28514442, 33961781]; ATG9A (IntAct/BioGRID) [PMID 28514442, 33961781]; ATP2B2 (IntAct/BioGRID) [PMID 28514442, 33961781]; ATP2B4 (IntAct/BioGRID) [PMID 28514442, 33961781]; ATP6V0A1 (IntAct/BioGRID) [PMID 28514442]; ATP8B2 (IntAct/BioGRID) [PMID 28514442, 33961781]; BSCL2 (IntAct/BioGRID) [PMID 28514442, 33961781]; BTN2A1 (BioGRID) [PMID 33961781]; C1GALT1C1 (IntAct/BioGRID) [PMID 28514442, 33961781]; C1QL1 (IntAct/BioGRID) [PMID 28514442, 33961781]; C1QL4 (IntAct/BioGRID) [PMID 28514442, 33961781]; C6orf89 (IntAct/BioGRID) [PMID 28514442]; CANX (HPRD) [PMID 12359150]; CERS6 (BioGRID) [PMID 33961781]; CHRNA3 (IntAct/BioGRID) [PMID 28514442, 33961781]; CLPTM1 (IntAct/BioGRID) [PMID 28514442, 33961781]; CNNM1 (IntAct/BioGRID) [PMID 28514442, 33961781]; COA1 (IntAct/BioGRID) [PMID 28514442, 33961781].
HTR3A interacts with CRELD1 (IntAct/BioGRID) [PMID 28514442]; DHFR2 (IntAct/BioGRID) [PMID 28514442, 33961781]; DIPK1A (IntAct/BioGRID) [PMID 28514442, 33961781]; DPY19L4 (IntAct/BioGRID) [PMID 28514442, 33961781]; DSE (IntAct/BioGRID) [PMID 28514442, 33961781]; EBP (IntAct/BioGRID) [PMID 28514442]; EGFR (IntAct/BioGRID) [PMID 28514442]; ERMP1 (IntAct/BioGRID) [PMID 28514442, 33961781]; EXTL3 (IntAct/BioGRID) [PMID 28514442, 33961781]; FAM131B (BioGRID) [PMID 33961781]; FAM241B (IntAct/BioGRID) [PMID 28514442]; FITM2 (IntAct/BioGRID) [PMID 28514442, 33961781]; FURIN (IntAct/BioGRID) [PMID 28514442, 33961781]; FUT8 (IntAct/BioGRID) [PMID 28514442]; GJA1 (IntAct/BioGRID) [PMID 28514442, 33961781]; GJC1 (IntAct/BioGRID) [PMID 28514442, 33961781]; GLT8D1 (IntAct/BioGRID) [PMID 28514442]; GP1BB (IntAct/BioGRID) [PMID 28514442, 33961781]; GPAA1 (IntAct/BioGRID) [PMID 28514442]; GPM6A (IntAct/BioGRID) [PMID 28514442, 33961781]; GPX8 (IntAct/BioGRID) [PMID 28514442, 33961781]; GRAMD1A (IntAct/BioGRID) [PMID 28514442, 33961781]; GRAMD1B (IntAct/BioGRID) [PMID 28514442, 33961781]; GRID1 (IntAct/BioGRID) [PMID 28514442, 33961781]; H1-2 (IntAct/BioGRID) [PMID 28514442, 33961781].
HTR3A interacts with HLA-C (IntAct/BioGRID) [PMID 28514442, 33961781]; HLA-DMB (BioGRID) [PMID 33961781]; HLA-DOA (IntAct/BioGRID) [PMID 28514442, 33961781]; HSPA5 (HPRD) [PMID 12359150]; HTR3B (IntAct) [PMID 16116092, 17392525]; HTR3C (IntAct) [PMID 17392525]; HTR3D (IntAct) [PMID 17392525]; HTR3E (IntAct) [PMID 17392525]; ITPR3 (BioGRID) [PMID 33961781]; ITPRIP (IntAct/BioGRID) [PMID 28514442, 33961781]; LEMD2 (IntAct/BioGRID) [PMID 28514442, 33961781]; LMBR1 (IntAct/BioGRID) [PMID 28514442]; LMF2 (IntAct/BioGRID) [PMID 28514442, 33961781]; LRP12 (IntAct/BioGRID) [PMID 28514442, 33961781]; LRRC8A (IntAct/BioGRID) [PMID 28514442]; LRRC8C (IntAct/BioGRID) [PMID 28514442, 33961781]; LRRC8D (IntAct/BioGRID) [PMID 28514442, 33961781]; LRRC8E (IntAct/BioGRID) [PMID 28514442, 33961781]; LSR (BioGRID) [PMID 33961781]; MARCHF6 (IntAct/BioGRID) [PMID 28514442, 33961781]; MOSPD2 (IntAct/BioGRID) [PMID 28514442, 33961781]; NETO2 (IntAct/BioGRID) [PMID 28514442, 33961781]; NLGN2 (IntAct/BioGRID) [PMID 28514442, 33961781]; NOMO1 (BioGRID) [PMID 33961781]; OCA2 (IntAct/BioGRID) [PMID 28514442, 33961781].
HTR3A interacts with PANX1 (IntAct/BioGRID) [PMID 28514442, 33961781]; PCNX3 (IntAct/BioGRID) [PMID 28514442, 33961781]; PIGG (IntAct/BioGRID) [PMID 28514442, 33961781]; PIGO (IntAct/BioGRID) [PMID 28514442, 33961781]; PLPPR3 (IntAct/BioGRID) [PMID 28514442, 33961781]; POMT1 (IntAct/BioGRID) [PMID 28514442, 33961781]; POMT2 (IntAct/BioGRID) [PMID 28514442, 33961781]; PTRH2 (IntAct/BioGRID) [PMID 28514442, 33961781]; RHBDD3 (IntAct/BioGRID) [PMID 28514442, 33961781]; RNF130 (IntAct/BioGRID) [PMID 28514442, 33961781]; SCAP (BioGRID) [PMID 33961781]; SGCB (IntAct/BioGRID) [PMID 28514442, 33961781]; SIDT2 (IntAct/BioGRID) [PMID 28514442, 33961781]; SLC12A2 (IntAct/BioGRID) [PMID 28514442, 33961781]; SLC29A1 (IntAct/BioGRID) [PMID 28514442, 33961781]; SLC41A3 (IntAct/BioGRID) [PMID 28514442, 33961781]; SLC47A1 (IntAct/BioGRID) [PMID 28514442, 33961781]; SPPL2B (IntAct/BioGRID) [PMID 28514442, 33961781]; SPPL3 (IntAct/BioGRID) [PMID 28514442, 33961781]; SQSTM1 (IntAct/BioGRID) [PMID 28514442, 33961781]; ST7 (IntAct/BioGRID) [PMID 28514442]; SUN1 (BioGRID) [PMID 33961781]; SYVN1 (IntAct/BioGRID) [PMID 28514442, 33961781]; TAP2 (IntAct/BioGRID) [PMID 28514442, 33961781]; TMEM186 (IntAct/BioGRID) [PMID 28514442, 33961781].
HTR3A interacts with TMEM39A (IntAct/BioGRID) [PMID 28514442, 33961781]; TMEM59L (IntAct/BioGRID) [PMID 28514442, 33961781]; TMEM63A (IntAct/BioGRID) [PMID 28514442, 33961781]; TMEM67 (IntAct/BioGRID) [PMID 28514442]; TMTC3 (IntAct/BioGRID) [PMID 28514442, 33961781]; TMX4 (IntAct/BioGRID) [PMID 28514442, 33961781]; TPST2 (IntAct/BioGRID) [PMID 28514442, 33961781]; TSPAN15 (IntAct/BioGRID) [PMID 28514442, 33961781]; TTC17 (IntAct/BioGRID) [PMID 28514442, 33961781]; TUSC3 (IntAct/BioGRID) [PMID 28514442, 33961781]; UGT3A2 (IntAct/BioGRID) [PMID 28514442, 33961781]; WLS (IntAct/BioGRID) [PMID 28514442, 33961781].
HTR3A is in a complex with HTR3B (IntAct) [PMID 14681455, 16116092, 17392525, 24528238]; HTR3C (IntAct) [PMID 14681455, 17392525, 24528238]; HTR3D (IntAct) [PMID 14681455, 17392525, 24528238]; HTR3E (IntAct) [PMID 14681455, 17392525, 24528238].